Relations of Homo sapiens CCDC60 in MSigDB transcription factor motif sets, through Pathway Commons

CCDC60 has its expression controlled by CUX1; GATA1; MIF; PBX1; RFX1; STAT5A; STAT6.